Disease: Hartsfield syndrome
Species: Homo sapiens
Database: Orphanet rare diseases and associated genes
Description: A rare, genetic, multiple congenital anomalies syndrome characterized by variable expression of the holoprosencephaly (HPE) spectrum in association with ectrodactyly, cleft lip/palate and/or other ectodermal anomalies. Developmental delay of variable severity and endocrine abnormalities are often associated.
Identifier: ORPHA:2117
Parent terms: is a Other syndrome with a central nervous system malformation as a major feature; is a Ectrodactyly with and without other manifestations; is a Orofacial clefting syndrome; is a Multiple congenital anomalies/dysmorphic syndrome-intellectual disability; is a Genetic syndrome with a central nervous system malformation as a major feature; is a Genetic multiple congenital anomalies/dysmorphic syndrome-intellectual disability

Associated genes (1):
- FGFR1 (fibroblast growth factor receptor 1): disease-causing germline mutation(s) (loss of function), PMID:23812909
